Gene set: FOXM1 human tf ARCHS4 coexpression
Species: Homo sapiens
Database: Enrichr library ARCHS4 TFs Coexp
Set type: genes whose expression correlates most with the named gene across public RNA-seq samples
Resource: http://amp.pharm.mssm.edu/archs4

Genes (299):
AARS1 ACLY ACTN4 AHCY AKT1S1 ALYREF ANAPC1 ANKRD52 ANLN ARHGAP11A ARHGDIA ATAD2 ATAD3A ATXN2L AURKB BIRC5 BLTP2 BOP1 BSG BUB1 BUB1B CAD CALR CARM1 CBX2
CCAR2 CCDC86 CCNA2 CCNB1 CCNF CCT3 CCT5 CCT6A CCT7 CDC20 CDC25A CDC6 CDCA3 CDCA5 CDK16 CDK2 CDT1 CENPO CEP55 CHAF1A CHD4 CHERP CHTF18 CIT CIZ1
CKAP5 CLPTM1L CLUH CNOT1 CPSF7 CSE1L CTPS1 DAG1 DAZAP1 DDX11 DDX54 DEPDC1 DHFR DHX37 DHX9 DYNC2I2 E2F1 ECT2 EEF2 EFTUD2 EIF3B EIF3C EIF4G1 EIF4H EIF5A
ENTR1 ERF ESPL1 EXO1 FANCA FANCI FEN1 FKBP4 FOSL1 FOXK2 FUS GANAB GAPDH GART GATAD2A GCN1 GTF3C1 GTSE1 H2AX HASPIN HCFC1 HDGF HJURP HMGA1 HNRNPAB
HNRNPL HNRNPU HNRNPUL1 HSPD1 HUWE1 HYOU1 ICMT ILF3 INCENP INPPL1 INTS1 IPO4 IPO5 IPO7 IQGAP3 IRAK1 JPT2 KHSRP KIF11 KIF18B KIF20A KIF22 KIF23 KIF2C KIF4A
KIFC1 KPNB1 LARP1 LMNB1 LMNB2 LRFN4 LRRC59 MAZ MCM2 MCM3 MCM4 MCM6 MCM7 MDC1 MELK MEN1 MKI67 MTA1 MTA2 MYBBP1A MYBL2 MYO19 NACC1 NCAPD3 NCAPG
NCAPG2 NCAPH NELFB NEMP1 NME2 NOC2L NOLC1 NONO NOP14 NSD2 NSUN2 NT5DC2 NUP153 NUP188 NUP205 PA2G4 PAICS PARP1 PBK PCNA PCNX3 PDAP1 PES1 PGAM5 PHF19
PHGDH PIP5K1A PKM PKMYT1 PKN3 PLK1 POFUT1 POLD1 POLE POM121 PPIA PPM1G PPP1R14B PPP5C PRKCSH PRKDC PRMT1 PRPF19 PRPF8 PRR11 PRRC2A PSMD2 PSMD3 PSME3 PTBP1
PTPA PYCR1 RABL6 RACGAP1 RAD23B RAD54L RANGAP1 RAVER1 RCC1 RCC2 RECQL4 RFWD3 RNF40 RPL8 RRM1 RRM2 RRP1B SAE1 SAPCD2 SCAF1 SCRIB SENP3 SERBP1 SETD1A SF3B2
SF3B3 SF3B4 SHCBP1 SHMT2 SLC1A5 SLC25A10 SLC39A7 SLC4A2 SLC7A1 SMARCD1 SMC1A SMC4 SMG5 SMPD4 SND1 SNRNP200 SNRPA SNRPB SPAG5 SPINDOC SRM SRRT SRSF1 SSRP1 STIP1
STRN4 SUPT16H SYDE1 SZRD1 TACC3 TAF15 TAF6 TCF19 TCF3 TCOF1 TEAD4 TFDP1 THOP1 TICRR TIMELESS TKT TMPO TOMM40 TONSL TPX2 TRAF7 TRAP1 TRIM28 TRIP13 TROAP
TRRAP TTLL12 TUBA1B TUBB TUBB4B TYMS U2AF2 UBA1 UBAP2L UBE2M UBE2S UBQLN4 USP5 VARS1 WDR5 WDR62 XPO5 XPOT XRCC6 YBX1 YKT6 ZBTB12 ZNF598 ZWINT
